Gene list: PMC3175639__F2
Species: Homo sapiens
Database: Harmonizome dataset PFOCR Pathway Figure Associations 2023
Description: Clock-cancer connection in Non-Hodgkin's Lymphoma: a genetic association study and pathway analysis of the circadian gene Cryptochrome 2 (Pathway Figure Optical Character Recognition, )
Study: PMC3175639
Link: https://pfocr.wikipathways.org/figures/PMC3175639__F2.html
Set type: pathway

Genes (15):
CEACAM1 CEACAM5 CEACAM6 GBP1 IFNG IL1RAP IL6 PLAAT4 PMAIP1 SAMD9 TXNIP UBR2 VEGFC WARS1 ZBTB32
